# EIF3E

Organism: Homo sapiens
Source: Enrichr library huMAP
Set type: proteins that physically interact with the named protein or belong to its complex
Resource: http://proteincomplexes.org/

Genes (9):
- DDX47 (DEAD-box helicase 47)
- PRRC2B (proline rich coiled-coil 2B)
- EIF3F (eukaryotic translation initiation factor 3 subunit F)
- EIF3C (eukaryotic translation initiation factor 3 subunit C)
- EIF3L (eukaryotic translation initiation factor 3 subunit L)
- EIF3G (eukaryotic translation initiation factor 3 subunit G)
- EIF3D (eukaryotic translation initiation factor 3 subunit D)
- EIF3H (eukaryotic translation initiation factor 3 subunit H)
- EIF3CL (eukaryotic translation initiation factor 3 subunit C like)
